decreased circulating bilirubin level
Mus musculus, Mouse Genome Informatics, Mammalian Phenotype annotations of single-gene genotypes

reduced concentration in the blood of the bile pigment bilirubin, normally found in the liver and in red blood cells

Identifier: MP:0005635
Synonyms: hypobilirubinaemia; hypobilirubinemia; reduced circulating bilirubin level
Parent terms: is a abnormal circulating bilirubin level

Genes whose perturbation gives this phenotype (43):
- 1700030J22Rik (RIKEN cDNA 1700030J22 gene): 1700030J22Rik<em1(IMPC)J>/1700030J22Rik<em1(IMPC)J>
- Acmsd (amino carboxymuconate semialdehyde decarboxylase): Acmsd<tm1b(EUCOMM)Hmgu>/Acmsd<tm1b(EUCOMM)Hmgu>
- Actl6a (actin-like 6A): Actl6a<em1(IMPC)J>/Actl6a<+>
- Anp32b (acidic nuclear phosphoprotein 32 family member B): Anp32b<tm1Mak>/Anp32b<tm1Mak> PMID:26558540
- Ccdc90b (coiled-coil domain containing 90B): Ccdc90b<em1(IMPC)J>/Ccdc90b<em1(IMPC)J>
- Cd209b (CD209b antigen): Cd209b<tm1.1Cfg>/Cd209b<tm1.1Cfg> PMID:23118208
- Cdh20 (cadherin 20): Cdh20<em1(IMPC)J>/Cdh20<em1(IMPC)J>
- Cfap107 (cilia and flagella associated protein 107): Cfap107<em1(IMPC)J>/Cfap107<em1(IMPC)J>
- Cog8 (component of oligomeric golgi complex 8): Cog8<em1(IMPC)J>/Cog8<+>
- Cpa5 (carboxypeptidase A5): Cpa5<em1(IMPC)J>/Cpa5<em1(IMPC)J>
- Ctso (cathepsin O): Ctso<tm2b(KOMP)Wtsi>/Ctso<tm2b(KOMP)Wtsi>
- Ctu1 (cytosolic thiouridylase subunit 1): Ctu1<em1(IMPC)J>/Ctu1<+>
- Fbrs (fibrosin): Fbrs<em1(IMPC)J>/Fbrs<+>
- Fbxo42 (F-box protein 42): Fbxo42<em1(IMPC)J>/Fbxo42<+>
- Fbxo48 (F-box protein 48): Fbxo48<em1(IMPC)J>/Fbxo48<em1(IMPC)J>
- Gcn1 (GCN1 activator of EIF2AK4): Gcn1<em1(IMPC)J>/Gcn1<+>
- Gmeb2 (glucocorticoid modulatory element binding protein 2): Gmeb2<em1(IMPC)J>/Gmeb2<+>
- Gpn1 (GPN-loop GTPase 1): Gpn1<em1(IMPC)J>/Gpn1<+>
- Gtsf1l (gametocyte specific factor 1-like): Gtsf1l<em1(IMPC)J>/Gtsf1l<em1(IMPC)J>
- Igfbp6 (insulin-like growth factor binding protein 6): Igfbp6<em1(IMPC)J>/Igfbp6<em1(IMPC)J>
- Irgq (immunity-related GTPase family, Q): Irgq<em1(IMPC)J>/Irgq<em1(IMPC)J>
- Jakmip2 (janus kinase and microtubule interacting protein 2): Jakmip2<em1(IMPC)J>/Jakmip2<em1(IMPC)J>
- Krtcap2 (keratinocyte associated protein 2): Krtcap2<em1(IMPC)J>/Krtcap2<em1(IMPC)J>
- Mrpl39 (mitochondrial ribosomal protein L39): Mrpl39<em1(IMPC)J>/Mrpl39<+>
- Myo1g (myosin IG): Myo1g<em1(IMPC)Ccpcz>/Myo1g<em1(IMPC)Ccpcz>
- Naa10 (N(alpha)-acetyltransferase 10, NatA catalytic subunit): Naa10<em1(IMPC)Mbp>/Naa10<em1(IMPC)Mbp>
- Ndufa1 (NADH:ubiquinone oxidoreductase subunit A1): Ndufa1<tm1.1Nay>/Y PMID:28506826
- Nup62cl (nucleoporin 62 C-terminal like): Nup62cl<em1(IMPC)J>/Y
- Or1e1c (olfactory receptor family 1 subfamily E member 1C): Or1e1c<em1(IMPC)Mbp>/Or1e1c<em1(IMPC)Mbp>
- Pdcd6ip (programmed cell death 6 interacting protein): Pdcd6ip<em1(IMPC)Mbp>/Pdcd6ip<em1(IMPC)Mbp>
- Pik3c2a (phosphatidylinositol-4-phosphate 3-kinase catalytic subunit type 2 alpha): Pik3c2a<Gt(OST288105)Lex>/Pik3c2a<Gt(OST288105)Lex> PMID:20974805
- Scrn1 (secernin 1): Scrn1<em1(IMPC)J>/Scrn1<em1(IMPC)J>
- Skor1 (SKI family transcriptional corepressor 1): Skor1<em1(IMPC)J>/Skor1<+>
- Slain2 (SLAIN motif family, member 2): Slain2<em1(IMPC)J>/Slain2<+>
- Ssh2 (slingshot protein phosphatase 2): Ssh2<em1(IMPC)J>/Ssh2<em1(IMPC)J>
- Syngr2 (synaptogyrin 2): Syngr2<em1(IMPC)J>/Syngr2<em1(IMPC)J>
- Thap12 (THAP domain containing 12): Thap12<em1(IMPC)J>/Thap12<+>
- Timm17b (translocase of inner mitochondrial membrane 17b): Timm17b<em1(IMPC)J>/Y; Timm17b<em1(IMPC)J>/Timm17b<em1(IMPC)J>
- Tram1 (translocating chain-associating membrane protein 1): Tram1<em1(IMPC)J>/Tram1<em1(IMPC)J>
- Zfp513 (zinc finger protein 513): Zfp513<em1(IMPC)J>/Zfp513<em1(IMPC)J>
- Zfp551 (zinc finger protein 551): Zfp551<em1(IMPC)J>/Zfp551<em1(IMPC)J>
- Zmynd12 (zinc finger, MYND domain containing 12): Zmynd12<em1(IMPC)J>/Zmynd12<em1(IMPC)J>
- Znhit2 (zinc finger, HIT domain containing 2): Znhit2<em1(IMPC)J>/Znhit2<+>
